# ZNF275

Organism: Homo sapiens
Source: miEAA, miRTarBase mature

microRNAs (66):
hsa-miR-6506-5p, hsa-miR-224-3p, hsa-miR-187-5p, hsa-miR-320e, hsa-miR-142-5p, hsa-miR-6077, hsa-miR-31-5p, hsa-miR-23c, hsa-miR-497-5p, hsa-miR-6079, hsa-miR-548p, hsa-miR-16-5p, hsa-miR-1224-5p, hsa-miR-15a-5p, hsa-miR-7850-5p, hsa-miR-7-5p, hsa-miR-561-3p, hsa-miR-450b-3p, hsa-miR-5590-3p, hsa-miR-4429, hsa-miR-5011-5p, hsa-miR-23a-3p, hsa-miR-889-3p, hsa-miR-6838-5p, hsa-miR-518e-3p,
hsa-miR-4713-3p, hsa-miR-424-5p, hsa-miR-5004-5p, hsa-miR-6792-5p, hsa-miR-320b, hsa-miR-6782-3p, hsa-miR-769-3p, hsa-miR-545-3p, hsa-miR-320a-3p, hsa-miR-222-3p, hsa-miR-619-5p, hsa-miR-6515-3p, hsa-miR-122-3p, hsa-miR-23b-3p, hsa-miR-6885-3p, hsa-miR-4511, hsa-miR-3133, hsa-miR-4751, hsa-miR-130a-5p, hsa-miR-1236-3p, hsa-miR-6509-3p, hsa-miR-638, hsa-miR-181a-2-3p, hsa-miR-320d, hsa-miR-6890-3p,
hsa-miR-195-5p, hsa-miR-4671-5p, hsa-miR-221-3p, hsa-miR-15b-5p, hsa-miR-1277-5p, hsa-miR-548at-5p, hsa-miR-410-3p, hsa-miR-320c, hsa-miR-4275, hsa-miR-522-3p, hsa-miR-519d-5p, hsa-miR-3121-5p, hsa-miR-4714-3p, hsa-miR-873-5p, hsa-miR-18a-3p, hsa-miR-548v
